Organism: Mus musculus
Source: Alliance of Genome Resources disease annotations
Evidence codes: IEA electronic annotation

Associated genes (66):
- Abcg2 (ATP binding cassette subfamily G member 2 (Junior blood group)): implicated via orthology, IEA based on ABCG2 (Hsa)
- Abcg3 (ATP binding cassette subfamily G member 3): implicated via orthology, IEA based on ABCG2 (Hsa)
- Abl1 (Abl proto-oncogene 1, non-receptor tyrosine kinase): implicated via orthology, IEA based on ABL1 (Hsa)
- Aicda (activation-induced cytidine deaminase): marker via orthology, IEA based on AICDA (Hsa)
- Akr1c12 (aldo-keto reductase family 1, member C12): implicated via orthology, IEA based on AKR1C3 (Hsa)
- Akr1c13 (aldo-keto reductase family 1, member C13): implicated via orthology, IEA based on AKR1C3 (Hsa)
- Akr1c14 (aldo-keto reductase family 1, member C14): implicated via orthology, IEA based on AKR1C3 (Hsa)
- Akr1c18 (aldo-keto reductase family 1, member C18): implicated via orthology, IEA based on AKR1C3 (Hsa)
- Akr1c19 (aldo-keto reductase family 1, member C19): implicated via orthology, IEA based on AKR1C3 (Hsa)
- Akr1c20 (aldo-keto reductase family 1, member C20): implicated via orthology, IEA based on AKR1C3 (Hsa)
- Akr1c21 (aldo-keto reductase family 1, member C21): implicated via orthology, IEA based on AKR1C3 (Hsa)
- Akr1c6 (aldo-keto reductase family 1, member C6): implicated via orthology, IEA based on AKR1C3 (Hsa)
- Akr1cl (aldo-keto reductase family 1, member C-like): implicated via orthology, IEA based on AKR1C3 (Hsa)
- Apoe (apolipoprotein E): implicated via orthology, IEA based on APOE (Hsa)
- Bcl11a (BCL11 transcription factor A): implicated via orthology, IEA based on BCL11A (Hsa)
- Bcl2: implicated via orthology, IEA based on BCL2 (Hsa)
- Brd2 (bromodomain containing 2): implicated via orthology, IEA based on BRD2 (Hsa)
- Btk (Bruton agammaglobulinemia tyrosine kinase): implicated via orthology, IEA based on BTK (Hsa)
- Cbl (Cbl proto-oncogene): marker via orthology, IEA based on CBL (Hsa) | implicated via orthology, IEA based on CBL (Hsa)
- Ccdc50 (coiled-coil domain containing 50): implicated via orthology, IEA based on CCDC50 (Hsa)
- Cd40 (CD40 antigen): implicated via orthology, IEA based on CD40 (Hsa)
- Cd40lg (CD40 ligand): implicated via orthology, IEA based on CD40LG (Hsa)
- Cd79b (CD79B antigen): marker via orthology, IEA based on CD79B (Hsa)
- Cd86 (CD86 antigen): marker via orthology, IEA based on CD86 (Hsa)
- Cdkn2a (cyclin dependent kinase inhibitor 2A): implicated via orthology, IEA based on CDKN2A (Hsa)
- Cdkn2b (cyclin dependent kinase inhibitor 2B): implicated via orthology, IEA based on CDKN2A (Hsa)
- Ctla4 (cytotoxic T-lymphocyte-associated protein 4): marker via orthology, IEA based on CTLA4 (Hsa)
- Cyp3a11 (cytochrome P450, family 3, subfamily a, polypeptide 11): implicated via orthology, IEA based on CYP3A5 (Hsa)
- Cyp3a13 (cytochrome P450, family 3, subfamily a, polypeptide 13): implicated via orthology, IEA based on CYP3A5 (Hsa)
- Cyp3a16 (cytochrome P450, family 3, subfamily a, polypeptide 16): implicated via orthology, IEA based on CYP3A5 (Hsa)
- Cyp3a25 (cytochrome P450, family 3, subfamily a, polypeptide 25): implicated via orthology, IEA based on CYP3A5 (Hsa)
- Cyp3a41a (cytochrome P450, family 3, subfamily a, polypeptide 41A): implicated via orthology, IEA based on CYP3A5 (Hsa)
- Cyp3a41b (cytochrome P450, family 3, subfamily a, polypeptide 41B): implicated via orthology, IEA based on CYP3A5 (Hsa)
- Cyp3a44 (cytochrome P450, family 3, subfamily a, polypeptide 44): implicated via orthology, IEA based on CYP3A5 (Hsa)
- Cyp3a59 (cytochrome P450, family 3, subfamily a, polypeptide 59): implicated via orthology, IEA based on CYP3A5 (Hsa)
- Dkc1 (dyskeratosis congenita 1, dyskerin): marker via orthology, IEA based on DKC1 (Hsa)
- Dnmt3b (DNA methyltransferase 3B): marker via orthology, IEA based on DNMT3B (Hsa)
- Ercc2 (excision repair cross-complementing rodent repair deficiency, complementation group 2): implicated via orthology, IEA based on ERCC2 (Hsa)
- F13a1 (coagulation factor XIII, A1 subunit): marker via orthology, IEA based on F13A1 (Hsa)
- F3 (coagulation factor III, tissue factor): implicated via orthology, IEA based on F3 (Hsa)
- Fas (Fas cell surface death receptor): marker via orthology, IEA based on FAS (Hsa)
- Fcgr4 (Fc receptor, IgG, low affinity IV): implicated via orthology, IEA based on FCGR3A (Hsa)
- Flt3 (FMS-like tyrosine kinase 3): marker via orthology, IEA based on FLT3 (Hsa)
- Gnas (GNAS complex locus): implicated via orthology, IEA based on GNAS (Hsa)
- Icam1 (intercellular adhesion molecule 1): marker via orthology, IEA based on ICAM1 (Hsa)
- Ifng (interferon gamma): implicated via orthology, IEA based on IFNG (Hsa)
- Ikzf1 (IKAROS family zinc finger 1): implicated via orthology, IEA based on IKZF1 (Hsa)
- Il10 (interleukin 10): implicated via orthology, IEA based on IL10 (Hsa) | marker via orthology, IEA based on IL10 (Hsa)
- Il1a (interleukin 1 alpha): implicated via orthology, IEA based on IL1A (Hsa)
- Il1b (interleukin 1 beta): implicated via orthology, IEA based on IL1B (Hsa) | marker via orthology, IEA based on IL1B (Hsa)
- Il1rn (interleukin 1 receptor antagonist): marker via orthology, IEA based on IL1RN (Hsa)
- Il6 (interleukin 6): marker via orthology, IEA based on IL6 (Hsa)
- Irf4 (interferon regulatory factor 4): marker via orthology, IEA based on IRF4 (Hsa)
- Ms4a1 (membrane-spanning 4-domains, subfamily A, member 1): implicated via orthology, IEA based on MS4A1 (Hsa)
- Myb (Myb proto-oncogene, transcription factor): marker via orthology, IEA based on MYB (Hsa)
- Pecam1 (platelet/endothelial cell adhesion molecule 1): marker via orthology, IEA based on PECAM1 (Hsa)
- Pramel13 (PRAME like 13): marker via orthology, IEA based on PRAME (Hsa)
- Stat5a (signal transducer and activator of transcription 5A): marker via orthology, IEA based on STAT5A (Hsa)
- Tert (telomerase reverse transcriptase): marker via orthology, IEA based on TERT (Hsa)
- Tfpi (tissue factor pathway inhibitor): implicated via orthology, IEA based on TFPI (Hsa)
- Thbd (thrombomodulin): marker via orthology, IEA based on THBD (Hsa)
- Tnf (tumor necrosis factor): marker via orthology, IEA based on TNF (Hsa)
- Tnfrsf10b (tumor necrosis factor receptor superfamily, member 10b): implicated via orthology, IEA based on TNFRSF10A (Hsa)
- Tnfsf13 (tumor necrosis factor (ligand) superfamily, member 13): implicated via orthology, IEA based on TNFSF13 (Hsa)
- Trp53 (transformation related protein 53): implicated via orthology, IEA based on TP53 (Hsa)
- Xrcc1 (X-ray repair complementing 1): implicated via orthology, IEA based on XRCC1 (Hsa)

Disease: B-lymphoblastic leukemia/lymphoma
A B-cell acute lymphoblastic leukemia that is characterized by the presence of too many B-cell lymphoblasts in the blood and bone marrow.
Identifier: DOID:0080630
Synonyms: acute pre-B-cell leukemia; B-ALL; B-cell leukemia; B-cell leukemias; B-cell lymphocytic leukemia; B-cell lymphocytic leukemias
Parent terms: is a B-cell acute lymphoblastic leukemia; is a B-cell lymphoma
